Organism: Homo sapiens
Source: ChEA3 tissue library, endocrine glands
Content: genes co-expressed with the factor in samples of this tissue

Co-expressed genes (300):
VPS18, ZNF8-ERVK3-1, ABHD5, MARK2P8, MAFG, SLC7A5P2, PPP1R15B, CRY1, PRNP, CHUK, GJA1P1, TMPRSS11F, TNFSF9, NFIL3, IER5, ATF1, RMND5A, KCNE4, BACH1, ELL, CREBRF, ADRB2, MCTP1, YOD1, SMCR8,
ZNF280A, KLHL21, ETF1, GADD45B, FKBP15, CDKN2AIP, SQSTM1, ZBTB17, PPP3R1, ZBTB21, MEX3B, H4C16, ADAM20, SRFBP1, TSC22D2, AMDHD2, RRAGC, ZNF823, SYS1, CELF1, ADNP2, OSBPL8, TRIM62, ZNF628, CCNT1,
GEM, CTU1, BNIP3P39, LEMD3, HECA, SP4, CDK5R1, KLF7, TAF4B, USP36, ZNF805, EPG5, AC000078.5, ITPRIP, RP11-3K24.3, FEM1C, PPTC7, ZNF670, ZSWIM6, RBM15, MXD1, SLC19A2, CBL, KCTD7, ZNF474,
DOK5, BRD2, RELT, NR1D2, AC073052.1, GNA13, SIRT1, ATP13A3, ZNF57, MYSM1, RP11-18B3.2, TXLNG, TRIM3, SPRTN, MED1, UBTD2, HDX, PDE7B, CEP295NL, TRMT61A, CEBPB, NBPF19, ZNF878, TENT4A, ADM,
MEX3C, CNOT4, TP53TG5, ZNF35, SLC7A6OS, RP5-1049G16.4, UHRF2, OTUD3, H3C6, CTC-441N14.4, AFG2B, CTD-2540L5.9, VAC14, PAQR3, LRRC8E, AMOTL2, KLHL11, ARMCX5, DIP2B, KITLG, PLAGL2, POLR3D, ZBTB43, CBX5P1, RLF,
TOR1B, MID1, CCDC93, FUBP1, NOP9, CHD1, ZBTB40, MAPRE1, HEXB, SRP72P2, PPP1R15A, SOS2, STX3, CNNM4, PRPF3, SNAI1, FOXD1, LPXN, FASTKD5, RBM14-RBM4, ILRUN, C2orf42, MAPK6, SERTAD2, ZNF787,
GNPDA1, GMEB2, SMR3B, MPP3, ZNF473, LITAF, KPNA4, MBD1, TMED7-TICAM2, ZSCAN20, ZNF586, CIMAP1A, STK35, FNIP1, RNF39, ZBTB34, DUSP3, BTBD10P2, PLEKHM1, LRTM3, CCNH, RPL4, TBC1D22B, DMRTA1, PI4K2A,
EIF5, ZNF654, B3GNT5, TOB1, SNAPC1, SART3, PATL1, NUFIP2, ULBP2, GAD2, DIDO1, RNF114, CHD2, MFAP3, CSGALNACT2, VPS26C, TBC1D23, LAMP2, ANKRD50, MED26, NCOA3, RBM27, RP11-536L3.4, RSL1D1, RP11-157K17.5,
TMBIM6, KDM6A, MEF2A, RNF169, ATG2A, ZNF207, RARA, ZSWIM4, HELQ, SWT1, COX6A1P2, SERTAD1, SLC7A5P1, NUP98, UBE4A, TIFA, DLX2, RBM12, IL20, CLCF1, TXNDC16, AC004945.1, IRS2, TRAF6, AC010240.2,
TOP3A, CSRNP1, H2BC21, RNF103-CHMP3, PMAIP1, MTND5P26, PUM1, IPO11, GATAD2B, ZFYVE27, SLC25A25, M6PR, SBNO1, S1PR3, ZBED6, PALM2AKAP2, AOC2, HBEGF, ZBTB26, AC004980.7, DIS3, ADORA2B, RAB3B, PHF8, PROCA1,
DIPK2A, GOLGA2P11, NEMP1, ZNF800, RP11-397P13.6, CCNT2, SPTY2D1, KLHL15, AC002075.3, NGF, LARP1B, MMGT1, RP11-235P11.1, H1-6, HIF1A, QRICH1, AC093616.4, ZBTB10, GABRQ, SPRY4, ENTPD7, TEX22, FOXN2, ATXN1L, NBPF10,
BCL2L11, RCOR1, SPAG9, ZBTB18, RPS6KC1, CLTC, FHIP1A, KCTD4, FRMD6, NAP1L4P1, PTPRR, MAGEA3, KDSR, HNRNPA3P9, RLIM, AGFG1, LCORL, ZNF281, ATG14, RRN3, SLC4A10, MOB2, ADAM21, ZNF300, FOXJ3

Transcription factor: ZNF263 (zinc finger protein 263)
